GO term: GUU codon-amino acid adaptor activity
Species: Candida dubliniensis CD36
Database: Gene Ontology annotations
Description: A triplet codon-amino acid adaptor activity that recognizes a GUU codon.
Identifier: GO:0033449
Synonyms: GTT codon-amino acid adaptor activity
Parent terms: is a triplet codon-amino acid adaptor activity
Aspect: molecular function
Evidence codes: ISM sequence model

Genes annotated directly (8):
- tV(AAC)1: enables, ISM PMID:9023104
- tV(AAC)2: enables, ISM PMID:9023104
- tV(AAC)3: enables, ISM PMID:9023104
- tV(AAC)4: enables, ISM PMID:9023104
- tV(AAC)5: enables, ISM PMID:9023104
- tV(AAC)6: enables, ISM PMID:9023104
- tV(AAC)7: enables, ISM PMID:9023104
- tV(AAC)8: enables, ISM PMID:9023104
